Organism: Mus musculus
Source: miEAA, miRPathDB GO Biological process mature

microRNAs (6):
- mmu-miR-142a-5p
- mmu-miR-1306-5p
- mmu-miR-33-5p
- mmu-miR-466b-5p
- mmu-miR-466c-5p
- mmu-miR-466o-5p

microRNA set: stress-activated MAPK cascade
